Organism: Gallus gallus
Source: Gene Ontology annotations
Aspect: biological process
Evidence codes: IBA biological aspect of ancestor; IEA electronic annotation

Genes annotated directly (5):
- FADD (Fas associated via death domain): involved in, IEA
- FAS (Fas cell surface death receptor): involved in, IBA; IEA
- FASLG (Fas ligand (TNF superfamily, member 6)): involved in, IEA
- MLKL (mixed lineage kinase domain like pseudokinase): involved in, IBA; IEA
- TLR3 (toll like receptor 3): involved in, IEA

GO term: necroptotic signaling pathway
The series of molecular signals which triggers the necroptotic death of a cell. The pathway starts with reception of a signal, is characterized by activation of receptor-interacting serine/threonine-protein kinase 1 and/or 3 (RIPK1/3, also called RIP1/3), and ends when the execution phase of necroptosis is triggered.
Identifier: GO:0097527
Synonyms: necroptosis signaling pathway; necroptotic signal transduction
Parent terms: is a signal transduction; part of necroptotic process
